# SIX1 (SIX homeobox 1)

Organism: Homo sapiens
Source: ChEA3 tissue library, ovary
Content: genes co-expressed with the factor in samples of this tissue

Co-expressed genes (300):
DLX1, TBX2, DLX2, PAX9, RP11-666A1.4, RP11-206L10.17, BAGE5, HGF, RP11-578F21.10, ARMC9, TEX15, SYPL2, MSX2P1, PWWP2AP1, TWIST1, NAP1L3, TBX1, RBM17P4, SOCS2, AC104451.2, AC055876.1, DPPA3P3, RP11-746M1.2, SGCZ, RIPPLY2,
ARF4P4, FERMT2, RNASEH1P1, SHC1, CTC-338M12.13, TRBV26OR9-2, CALML6, RP11-12A20.12, CDC50B, STARD4, ID3, CH17-248H7.2, LHX8, SATB1, RP11-1252D15.1, PGPEP1L, RP11-589M4.4, RP11-746P2.5, EPOP, RP11-776K3.1, AC136616.1, NR2F1, MAB21L2, CTD-2160D9.1, SOX8,
CALHM4, NCAM2, UBE2Q2P11, ANO3, SPRY2, RP11-485O14.1, TBX10, LTK, AC018696.1, DUX4L37, PLPP7, MEIOB, RP11-323I15.3, RDH10, SEPTIN14P8, CXADRP3, AC009477.7, FBP2, MRPS36P2, LBX1, RP11-326C3.16, DDX43P3, GJA1, MREGP1, RP11-348H3.4,
ITPKA, NF1P8, HOXB9, EVA1B, RP11-494O16.3, MED15P4, EMP1, CTA-714B7.4, RBPMS2, CIMAP1D, AC006026.9, CTC-260E6.2, RP11-17M15.2, RP11-340E6.1, PFN4, PBX3, PLPPR3, RP11-1042B17.2, RSAD1, RP11-1134I14.4, METAP1D, KAZALD1, ZDHHC20P1, ISL2, CCDC8,
TYRP1, HES6, ZBTB5, CH17-232I21.1, HTR1F, KCNQ2, RPS26P34, MMRN1, RP13-766D20.1, PRSS51, BRD2, SCML2, RP11-746P2.3, FZD8, GNPNAT1, COLGALT2, CDC42EP5, RP11-669B18.1, NES, PRSS3P4, GNG8, RP11-846F4.11, BANF1P2, RP11-756P10.1, CPT1C,
CTD-2126E3.5, HOXC10, JAM3, RP11-404K5.1, TIMP1, RPS26P4, AC092013.1, FAM27B, DKKL1, AP000648.6, LONRF2P2, HOXB5, RP11-328P23.2, RP11-368M16.9, PGBDF, RBM17P1, MSRB3, CBX6, ELOVL4, CHD1L, AC016629.7, RP11-763B22.11, RNASEH1P2, CRACR2B, LL0XNC01-240C2.1,
ZNRF2P1, RP11-536C10.9, POGLUT3, ARMCX2, RPL12P42, HNRNPA1P31, MAP3K14, STK40, VMO1, CXXC4, PWP2, IGF2BP1, SLC6A10P, CBARP, RP11-671M22.4, ATP8B2, HMGB3P18, DUX4L50, HOXB2, DIRAS1, RP11-110I1.5, HOXC6, PFN1P4, RP11-810K23.9, AC243734.1,
RP11-810K23.10, CFH, IGLV5-52, COX7BP1, SRSF2, ANKRD34A, RP11-22B23.2, LINC01556, SAPCD2, LA16C-2F2.5, SNRPGP4, RTN4, PLA2G3, RAB34, GLI1, RP11-777B9.4, RP11-405L18.4, UGT3A2, CTD-2021A8.3, RP11-390G14.1, EFR3B, RSU1, PCOLCE, MAT2A, DDX42,
RP11-927P21.4, RP11-490D19.8, FAM156A, RPS21P1, MEF2B, FGD1, RP11-459D22.1, GATA2, RP11-263C16.2, RP11-348H3.5, PNKP, SPATA45, HTR2B, ZCCHC3, RP11-632K20.8, RP11-452J6.2, FGF21, RP11-49K24.5, Z69890.1, HMGB1P29, CNNM1, HOXB6, SRRT, ELOCP19, ROBO1,
TMEM41B, CBX8, FOXN4, TDRD3, RP11-274E7.2, AC004383.3, UQCRFS1P3, NME4, HNRNPA1, UCK2, CDRT15, PDIA3P2, EIF3F, RP3-468K18.6, RP11-1112G13.3, HSF2, RPL23AP84, EME2, CYCSP34, HDAC1, LTBP4, MAGOH2P, FOXL2, CTD-2021A8.2, RCOR1,
RP11-91K8.2, SLC29A2, HBQ1, RPL23AP64, RP11-12A20.13, TOMM20P4, SSBP4, DELE1, RP11-454L9.2, RP11-29H23.7, HSD17B14, CTA-246H3.11, NUTF2P2, HNRNPA0, RSL24D1P3, DDR2, RP11-80H5.5, VCL, DPYSL4, OR4K7P, MAFA, PIP5K1A, PFN1P6, TMEM89, AC008759.1,
UTF1, PABPC1L, SESN2, STYX, SLC25A21, RP11-734E19.1, APLP1, PHB1P9, NEMP1, HNRNPABP1, RBFOX2, SELENON, RP11-475I24.9, AF131216.1, RP1-159A19.3, RP11-649E7.8, GSTM3P1, WDR55, FHL3, SRSF5, ADAM11, DUS1L, WDCP, RRM2, PRKD3
